Organism: Mus musculus
Source: Enrichr library MGI Mammalian Phenotype Level 4 2024
Set type: genes associated with a phenotype
Resource: http://www.informatics.jax.org/

Genes (25):
Socs2, Npy1r, Pou4f3, Npy6r, Hnf4g, Agrp, Ankrd26, Ppard, Prkar2b, Gpr12, Sirt1, Acacb, Cpe, Serpine1, Ak1, Sdc3, Klb, Mchr1, Hdc, Hrh3, Ptpn1, Ghsr, Cebpa, C3, Lepr

Set: Abnormal Energy Expenditure MP:0005450
